Caroli disease ORPHA:53035
Homo sapiens, Enrichr library Orphanet Augmented 2021

Set type: genes associated with a disease
Resource: http://www.orphadata.org/

Genes (101):
- FGGY (FGGY carbohydrate kinase domain containing)
- ANXA13 (annexin A13)
- SLC22A25 (solute carrier family 22 member 25)
- UGT3A1 (UDP glycosyltransferase family 3 member A1)
- BHMT (betaine--homocysteine S-methyltransferase)
- ALB (albumin)
- CYP4A22 (cytochrome P450 family 4 subfamily A member 22)
- FYB2 (FYN binding protein 2)
- CYP3A7 (cytochrome P450 family 3 subfamily A member 7)
- ALDOB (aldolase, fructose-bisphosphate B)
- SLC17A2 (solute carrier family 17 member 2)
- NAT8 (N-acetyltransferase 8 (putative))
- PKHD1 (PKHD1 ciliary IPT domain containing fibrocystin/polyductin)
- DIP2C-AS1 (DIP2C antisense RNA 1)
- A1CF (APOBEC1 complementation factor)
- GC (GC vitamin D binding protein)
- ACADL (acyl-CoA dehydrogenase long chain)
- NEB (nebulin)
- CYP3A4 (cytochrome P450 family 3 subfamily A member 4)
- C4BPB (complement component 4 binding protein beta)
- PCCA (propionyl-CoA carboxylase subunit alpha)
- C3P1 (complement 3 precursor pseudogene)
- CRP (C-reactive protein)
- AKR1C4 (aldo-keto reductase family 1 member C4)
- ACSM2B (acyl-CoA synthetase medium chain family member 2B)
- CYP3A5 (cytochrome P450 family 3 subfamily A member 5)
- SCTR (secretin receptor)
- ANGPTL3 (angiopoietin like 3)
- WDR72 (WD repeat domain 72)
- F11 (coagulation factor XI)
- CFTR (CF transmembrane conductance regulator)
- GBA3 (glucosylceramidase beta 3 (gene/pseudogene))
- CCDC198 (coiled-coil domain containing 198)
- KNG1 (kininogen 1)
- UPP2 (uridine phosphorylase 2)
- BKGD (beta-keto-L-gulonate decarboxylase)
- APCS (amyloid P component, serum)
- MIA2 (MIA SH3 domain ER export factor 2)
- SLC17A3 (solute carrier family 17 member 3)
- FRK (fyn related Src family tyrosine kinase)
- SERPINA4 (serpin family A member 4)
- CYP2C9 (cytochrome P450 family 2 subfamily C member 9)
- UGT1A9 (UDP glucuronosyltransferase family 1 member A9)
- PDZK1 (PDZ domain containing 1)
- HSD17B2 (hydroxysteroid 17-beta dehydrogenase 2)
- SPTLC3 (serine palmitoyltransferase long chain base subunit 3)
- USH2A (usherin)
- SLCO1B1 (solute carrier organic anion transporter family member 1B1)
- PCK1 (phosphoenolpyruvate carboxykinase 1)
- PAH (phenylalanine hydroxylase)
- AFM (afamin)
- SPATA6L (spermatogenesis associated 6 like)
- DPYS (dihydropyrimidinase)
- PRODH2 (proline dehydrogenase 2)
- HNF1B (HNF1 homeobox B)
- HNF4A (hepatocyte nuclear factor 4 alpha)
- CYP4A11 (cytochrome P450 family 4 subfamily A member 11)
- F9 (coagulation factor IX)
- CFHR3 (complement factor H related 3)
- DAO (D-amino acid oxidase)
- CPN2 (carboxypeptidase N subunit 2)
- SERPINA6 (serpin family A member 6)
- HPN (hepsin)
- UGT2A3 (UDP glucuronosyltransferase family 2 member A3)
- SULT1C2 (sulfotransferase family 1C member 2)
- FGB (fibrinogen beta chain)
- SLC2A2 (solute carrier family 2 member 2)
- LECT2 (leukocyte cell derived chemotaxin 2)
- UGT2B15 (UDP glucuronosyltransferase family 2 member B15)
- HAO2 (hydroxyacid oxidase 2)
- C8A (complement C8 alpha chain)
- SLC28A1 (solute carrier family 28 member 1)
- HAO1 (hydroxyacid oxidase 1)
- SLC22A7 (solute carrier family 22 member 7)
- HMGCS2 (3-hydroxy-3-methylglutaryl-CoA synthase 2)
- UGT1A4 (UDP glucuronosyltransferase family 1 member A4)
- IYD (iodotyrosine deiodinase)
- PIK3C2G (phosphatidylinositol-4-phosphate 3-kinase catalytic subunit type 2 gamma)
- SLC5A12 (solute carrier family 5 member 12)
- C6 (complement C6)
- LPA (lipoprotein(a))
- NR1H4 (nuclear receptor subfamily 1 group H member 4)
- HABP2 (hyaluronan binding protein 2)
- PON3 (paraoxonase 3)
- G6PC1 (glucose-6-phosphatase catalytic subunit 1)
- FMO5 (flavin containing dimethylaniline monoxygenase 5)
- FGA (fibrinogen alpha chain)
- SLC17A1 (solute carrier family 17 member 1)
- TM4SF4 (transmembrane 4 L six family member 4)
- PON1 (paraoxonase 1)
- SLC17A4 (solute carrier family 17 member 4)
- UGT2B7 (UDP glucuronosyltransferase family 2 member B7)
- UGT1A1 (UDP glucuronosyltransferase family 1 member A1)
- SERPINA10 (serpin family A member 10)
- AGXT2 (alanine--glyoxylate aminotransferase 2)
- GLYATL1 (glycine-N-acyltransferase like 1)
- PLG (plasminogen)
- SLC3A1 (solute carrier family 3 member 1)
- FAM47E (family with sequence similarity 47 member E)
- ACSM2A (acyl-CoA synthetase medium chain family member 2A)
- ADH4 (alcohol dehydrogenase 4 (class II), pi polypeptide)
